Gene list: cell-cell signaling involved in cell fate commitment
Species: Homo sapiens
Database: Harmonizome dataset GO Biological Process Annotations
Description: Signaling at long or short range between cells that results in the commitment of a cell to a certain fate. (Gene Ontology, GO_0045168)
Link: http://amigo.geneontology.org/amigo/term/GO:0045168
Set type: biological process
Association: gene-biological process associations from curated gene annotations
Measurement: association by literature curation

Genes (29):
SOX9, FGF10, SOX2, HOXA11, HOXC11, SOX8, HIPK2, WNT2B, SIX3, FGF1, WNT4, SPRY1, HIPK1, FGF8, FRS2, POU2F1, FGFR1, CTNNB1, WNT2, HOXD11, GDNF, HES1, SALL1, FGFR4, FGF3,
NKX2-1, TFAP2A, SIX1, BMP4
